Kinase: PKR/EIF2AK2
Species: Homo sapiens
Database: PTMsigDB
Category: kinase substrate sites curated by PhosphoSitePlus

Substrates and sites (7):
- CDK1 (cyclin dependent kinase 1): Y4
- EIF2AK2 (eukaryotic translation initiation factor 2 alpha kinase 2): S242; S83; T451; Y293; T446; S6; Y162; T255; T89; T88; T90; Y101; T258
- EIF2S1 (eukaryotic translation initiation factor 2 subunit alpha): S49; S52
- KDM4C (lysine demethylase 4C): S918
- MAPT (microtubule associated protein tau): S262; S356
- PPP2R5A (protein phosphatase 2 regulatory subunit B'alpha): S28
- TP53 (tumor protein p53): S392
